Organism: Saccharomyces cerevisiae S288C
Source: Alliance of Genome Resources disease annotations
Evidence codes: IEA electronic annotation; IMP mutant phenotype; ISS sequence or structural similarity

Associated genes (1):
- YPK9 (putative acid anhydride hydrolase): implicated, IMP PMID:32954262; ISS based on ATP13A2 (Hsa) PMID:32954262 | implicated via orthology, IEA based on ATP13A2 (Hsa), Atp13a2 (Mmu), anne (Dme)

Disease: Kufor-Rakeb syndrome
An early-onset Parkinson's disease that is characterized by supranuclear gaze palsy, spasticity, and dementia and has material basis in homozygous or compound heterozygous mutation in the ATP13A2 gene, which encodes a lysosomal type 5 ATPase, on chromosome 1p36.
Identifier: DOID:0060556
Synonyms: autosomal recessive Parkinson's disease 9, juvenile-onset; autosomal recessive Parkinson disease 9; autosomal recessive Parkinson disease 9, juvenile onset; KRPPD; KRS; pallidopyramidal degeneration with supranuclear upgaze paresis and dementia
Parent terms: is a autosomal recessive disease; is a early-onset Parkinson's disease; is a syndrome
